Set: ZBTB17
Species: Homo sapiens
Database: Harmonizome dataset JASPAR Predicted Human Transcription Factor Targets 2025
Description: zinc finger and BTB domain containing 17. This gene encodes a zinc finger protein involved in the regulation of c-myc. The symbol MIZ1 has also been associated with PIAS2 which is a different gene located on chromosome 18. [provided by RefSeq, Jul 2008] (NCBI Entrez Gene Database, 7709)
Link: https://ncbi.nlm.nih.gov/gene/7709
Set type: transcription factor
Association: target gene-transcription factor associations predicted using known transcription factor binding site motifs
Measurement: association by computational motif search

Genes (660):
CRLF2, H4C15, SLC39A13-AS1, H3C7, EXOSC8, VPS53, OPN1MW3, IL1RN, RAMACL, RNF138, P2RY12, POLR3E, SYNPR, FXN, OR8D4, TMPRSS4, ARL5B, NSUN6, ARID5B, UGT2A1, OGT, PCDHA6, TMEM214, GYPE, TERF2,
TAS2R10, AGTR1, MON1B, NAA20, ROS1, SCHIP1, TRIM43B, RNF2, GTPBP1, SSU72L6, LIMS1, DLC1, MYO16, ACE2, OR6F1, PRR20E, FKBP6, TRIM50, RANGRF, SLC9A1, ANKRD55, ASAH2B, MMP12, FOXN3, CXCL10,
CTAGE8, OR1Q1, LYRM7, ARHGAP19, KLRC1, SLC35F1, AKR1E2, ACSS3, GDNF, CSTF2T, COPS3, ZNF222, RBM7, TCEAL6, DTX4, OR2F1, MOGAT1, RPL19, CGAS, IL3RA, KIF3B, MYPN, SYCP3, OR8I2, MIIP,
SPMIP11, CD200R1, AASDHPPT, PACRGL, NLRP8, HNRNPR, FITM1, ATP6V1B2, OR4S2, IARS2, SULT1C4, MOGAT2, SAMD9L, WNT16, TRIM74, SNRNP70, KDM8, SACM1L, SPATA31G1, TMIGD3, GJA9, HDAC8, PM20D1, TARS1, DHX35,
COX16, SYNJ2BP-COX16, TNKS2, FRY, MARCHF2, GP2, CMTR1, NME9, GPHRA, OR8U1, IL21, NME1, PCDHB13, FAM156B, SYNJ2BP, TRIM43, ADAM21, ALPK2, RPP30, OTULIN-DT, VDAC3, RGS18, SLC25A53, ASMT, COL4A6,
FBN2, AAK1, USP53, GCNT7, HEATR3, SCAND1, OR5AK2, OR5A2, GDI2, LRRC39, TRIM64B, ALKBH8, VPS4A, XPA, KCNH8, MEP1A, TMEM74, UTP14C, CHD7, GTF2IRD2B, MED12, ROCK2, PITRM1, CCL7, SLC25A15,
MYOCOS, PRAMEF2, TXLNB, SPDYE16, RNF185, KRTAP19-8, TSPY10, TMPRSS11F, NUP58, FOXP3, FAM25G, DCAF8L2, CDK8, OR4L1, RPTN, GYG2, LINC02762, ANGPTL3, TBC1D3I, LSG1, NTS, MECR, OR11H1, RAB37, MAGEC3,
FGB, OR9Q2, ANK2, RPL35A, ADAM7, MAP3K19, OR10J1, PCDHA8, OTOGL, RMND1, KLHL12, UTP4, NGDN, PDE6H, ADH7, FOXC2, ZNF451, KRTAP19-1, AQP11, REG1A, CPB1, WRAP53, GLIS2, STAT2, MTO1,
RPL6, TTLL2, KLHL15, KCNH7, UBA52, RSBN1L, EID1, UFC1, PRDM7, TRIM58, RAB43, CD86, OR9Q1, N4BP1, TIGAR, LPXN, CYLC2, ABCA10, BLOC1S6, AQR, TMEM139, CR2, ZBTB8A, MGAT4C, KLRC4-KLRK1,
TLR8, SAP18, ROBO1, PRAMEF26, OR8K5, TSPAN32, GPR82, ZNF227, CLCA2, UBN2, GCAT, AMOT, WDR54, KCNF1, SHBG, CFAP221, ZNF85, IARS1, LRP12, DHX29, MTREX, ZCCHC9, KLK9, TCAF1, TOR1AIP1,
EIF5AL1, ZACN, MIER3, CAVIN4, ANP32D, NYAP2, SPAST, CSPP1, HNRNPCL4, TAB1, OR7A10, TTLL10, PCDHGA3, STXBP2, RNASE7, NAT8, LRIF1, CUL4B, DHRS9, TTC39C, REXO4, HLA-DRA, SYNGAP1, MEI4, PSMB5,
DIRAS2, PIGT, EIF2S1, ITGB5, PCBP2, RASSF3, CD68, LAMA4, JADE1, TRIM23, NCMAP, MARCKS, ZBED11, CXXC1, KRT84, IL26, PLG, SNX24, ZNF771, MTHFD2L, GTF3C6, GPT2, PCDHGA7, PCYT1B, NUP35,
NMUR2, EHBP1, FAABTP, CDPF1, AGBL3, TRIM67, ZFP69B, RD3L, ERICH5, RPS6KA1, PHTF1, CWC27, YY2, TMEM161A, BRI3BP, TBC1D22B, OR7G3, PNRC2, SPEM3, UBE2C, PTCD2, UMPS, FBF1, CYP7A1, RXRG,
PIK3C2G, GORAB, UBE2V2, NPBWR1, HAUS1, DEDD2, ATP5F1A, TRIM6-TRIM34, MRPS14, HIPK3, ACBD5, CYP20A1, EPHA7, ATP1A4, ZNF263, CFHR4, PICK1, POMGNT1, CEP44, SLC10A5, FBXO8, SLCO1B3-SLCO1B7, CYTIP, LETM2, IL17D,
WBP11, RPL41, CCDC126, NDUFAF1, SLITRK1, HTR1E, TRIM22, OR10A3, CTRC, ACTL6A, OR2G3, MT1B, PDIA4, ZFYVE1, MC4R, TRIM42, CADPS2, KCTD11, GLIPR1L2, RBM3, CD226, NUBP2, PPY, SUFU, KRTAP20-1,
COL4A5, JAM3, CYP3A4, MATR3, UNC45A, LHFPL1, SNTG1, KMO, ASB11, ELMOD3, TMEM71, TRO, PCDHA3, SPRR2E, DSE, PNPLA5, DRD3, ATP6V0D2, DEFB109B, EIF3C, TUSC3, ERBIN, FAM3D, CDH13, CCNT2,
DUSP28, ZC3H11B, GYPB, IGSF8, NPIPB9, COL6A5, MRPS21, STXBP5L, BCL11B, CFH, GHRH, CCDC191, NCOA7, MFN1, ITIH1, OR52I1, CYP4A11, PCDHB8, TRPC7, OR2A14, UGT2B17, OR4A47, TECRL, SUCNR1, OR2M3,
MRPL30, ARMCX4, REELD1, SCG5, C8A, CRLF3, EIF2S3B, TMEM38B, IL2, TTR, CCDC39, CLTA, OR5H14, LRRC2, ATXN3L, NOX4, SLC25A5, SLC40A1, TENT2, SETD4, UHMK1, FPR3, FMO3, ATF3, LMAN1L,
IL6, ZNF83, TMEM94, MRPL41, KRTAP13-3, FAM185A, RGS17, CHRM3, RHOJ, FCRLB, HSH2D, CAMLG, CALCB, CFAP141, TRRAP, FAM117A, PIK3CA, EML6, ZNF623, NDP, LINGO2, HSD3B1, SPNS1, MRPL37, SLC25A31,
SOX4, PCNA, SRPK2, H2AC12, H2BC12, RND3, BCKDHA, HSF2, MYRIP, MFN2, PCDH18, PLEKHG7, RNASE12, TXNDC9, HOOK1, NSG1, CSRP1, CLEC1A, B4GALT3, SVOPL, RPL4, PRICKLE3, HNF1A, PCDHA1, PROC,
TLL1, HBQ1, TBX15, GLE1, FNIP2, AGO1, ZNF800, APEX1, GABRG1, GP6, NPIPB5, SPATA6L, LY6G6F, MPZL1, CBLIF, IHO1, TSPYL4, PCDHB15, PATJ, ABCB4, H2BC4, TMEM191B, NABP1, OR11G2, FAM170B,
FABP9, RAB6C, KLHL38, DUXB, GPAT2, MYO3B, NPIPB6, TDO2, TRIM64C, OR4Q3, SLC18A1, CA6, NRAS, CCDC177, DVL2, NOTCH2, OR14L1, OR9K2, CLEC2D, SGK3, TBC1D10C, RPL36, DMAC1, LILRB1, POLN,
DUSP22, HAUS3, NR1H4, PSMA6, EMCN, TBATA, LDLRAD3, ALDH1L2, FAM47B, SOSTDC1, WASHC4, OR5M10, PBOV1, GABPA, OR51A2, PRR23D2, NEK11, SPRR1B, CARD14, PNLIP, RAB8B, VWC2L, CXCL6, GCSAML, OR4K2,
DEUP1, DEFB103B, CCR5, WBP1L, ARF5, CTXN3, FBXO28, AFF1, GPR150, CRISP1, NECAB2, SNURF, MMP27, TAS2R8, WDR35, ZNF662, CLCA1, NUB1, APOBEC1, TGM2, EXOC6, KCTD6, CHST11, RFWD3, OR2L13,
CRACR2A, PSMD9, WDCP, FAM167A, PLN, HTN1, GUCA1ANB-GUCA1A, OR4F3, HTN3, BNIP1, ODF2, OR4D2, ZFP42, CDK15, AMN, LMNB1, ZKSCAN2, DEFB103A, OR2C3, CD1E, KRTAP19-3, ZNF345, SATL1, ZNF711, SELENOI,
TEX26, TNFAIP8, KICS2, OR52K1, APOL3, TIMD4, UGT2B7, LAMB4, MTHFD2, SLC25A38, CAPNS2, KRTAP20-4, STAB2, GARIN2, NAALADL2, KRTAP19-6, KRTAP3-2, POLR2D, OR11H12, HLA-A, ZNF681, OR52E6, RNF43, CLEC6A, USP30,
OR4C3, HSFX3, LECT2, PCDHGB1, NLRP1, PKD2L2, OR4C45, PCDHB11, DSCAM, POLR3F
